Gene list: Cardiomyopathy diabetes deafness
Species: Homo sapiens
Database: Enrichr library Rare Diseases AutoRIF ARCHS4 Predictions
Set type: genes associated with a disease
Resource: https://amp.pharm.mssm.edu/geneshot/

Genes (200):
SLC66A2, FURIN, SPTBN4, TOM1L2, GIT1, SIN3B, FAM168B, RUSF1, ARF3, OGDH, TEF, GRIN1, ACAP3, NCS1, KCNAB2, TRRAP, TBC1D9B, CLSTN3, NCDN, CLUH, REXO1, ANKRD52, MYO9B, WBP2, DNM2,
PRKAR1B, BTBD2, MAFG, SCN1B, ENG, ZC3H7B, MOGS, INF2, SLC25A23, GRN, HCFC1, ATXN7L3, KLF16, CAMTA2, MEF2D, MINK1, PC, MGAT1, PRKACA, PDE4A, IQSEC1, SORBS3, ANAPC2, SRRM2, POM121,
LAMP1, INTS1, BLTP2, USF2, ILRUN, AC255361.1, COBL, CAMKK2, NRGN, SRCAP, ADAM11, KIF1C, SCAF1, PPP6R2, SYN2, DGKZ, NCOR2, TPPP, SLC17A7, TMEM63B, PRPF8, GAK, DLG4, ZMIZ2, PIP5K1C,
PLEKHM2, GCN1, RANGAP1, PKD1, ZNF592, AP3D1, GAS7, EPB41L3, SNRNP70, NOP9, NUCB1, AGAP3, CENPB, ARHGAP35, RAB3IL1, GTF3C1, DNAJB2, MPRIP, PACSIN1, MAPK8IP3, KCTD2, RAB11FIP5, SH3GLB2, BCL2L2, HUWE1,
PNPLA6, SKI, KCNC3, ARHGEF2, PLXND1, SMG5, ZBTB47, ZNF598, HCN2, ATP2A2, ACIN1, PPP3R1, MYO18A, AGPAT3, SIRPA, TPCN1, ARHGEF11, PTPA, SPTAN1, NEURL4, SLC36A1, CALM3, PHYHIP, EIF4G1, PPP6R1,
UPF1, CLASRP, ADIPOR2, PTPN23, FBRS, AP1B1, ABR, GRINA, LGI3, RAPGEF5, PRRC2B, INPPL1, LYNX1, CIC, PI4KA, MADD, SLC12A5, KDM5C, HTT, TRAPPC10, SLC4A2, ATN1, CLCN7, CAMK2A, MFN2,
TOLLIP, ITPK1, SPTBN1, PIEZO1, CLPTM1, PDXK, PKD1P1, ATXN2L, SPTBN2, RPTOR, UBR4, SBF1, ASPNAT, KCNJ9, GABRD, RAB35, CPLX1, KLC2, DAB2IP, PRRC2A, PPP1R12C, MAN2B1, CCAR2, WDR81, RXRA,
PPP1R9B, SEC16A, FAIM2, DNM1, PRPF19, RAPGEF1, RP11-958N24.1, NGEF, PHRF1, TMEM259, RALGDS, CDC42BPB, TESK1, MT-ND2, SUPT6H, CEP170B, NUMA1, ALDH4A1, ABCA2, GRAMD4, AKT1, DNAJC5, PPIF, TAOK2, WDTC1
